# PMC9566906-jci-132-156254-s124.xlsx-Fig2 TIGIT B-TIGIT B Cells DOWN Vs IL10 B Cells

Organism: Homo sapiens
Source: Enrichr library Rummagene signatures
Set type: gene sets mined from supplementary tables of open-access papers
Resource: https://rummagene.com/

Labelled down (168):
ACKR3, ACSS1, ADA, ADAM28, ADD2, ALDH2, ANXA3, AQP3, ARHGAP42, ARL4D, ARRDC4, ATP8A1, ATXN1L, BHLHA15, BMP6, BTLA, C8orf44-SGK3, CAMK1, CCDC9, CCR6, CCRL2, CD6, CD79B, CDC14B, CDC14C,
CHST12, CHST2, CLEC2D, CLPTM1L, CPNE5, CSNK1E, CTNND1, CXCR3, CYTH4, DDAH2, DNAJB11, DUSP6, DUSP7, EAF2, EML5, ENG, EYA2, FAM3C, FAM53B, FCER2, FGD4, FOXO1, G0S2, GABARAPL1, GABARAPL3,
GAS6, GCSAM, GJB2, GLRX, GNG7, GOLM2, GRK5, GRK6, GYPC, H1-10, HABP4, HDAC7, HEG1, HOPX, HSP90B1, HSP90B2P, HTR3A, ICAM2, IER2, IFRD1, IGLL1, IGLL5, IL10, IL6ST, INSR,
ITGB2, ITPKB, JCHAIN, KBTBD11, KLF2, KLK1, L3MBTL4, LAPTM4B, LAPTM5, LCP2, LDLRAP1, LDOC1, LGMN, LIME1, LMAN1, LRATD2, LY9, LYST, MAGI3, MAP4K2, MARK1, MYADM, MYSM1, NCF4, NET1,
NOL4L, NT5E, OSBPL1A, PALLD, PCDH9, PDE4D, PDXK, PECAM1, PERP, PIMREG, PLAC8, PLPP2, PPFIBP1, PTAFR, QPCT, RAB37, RALGDS, RHOQ, RTKN, SCARF1, SCIMP, SCPEP1, SEL1L3, SGK1, SGK3,
SLAMF1, SLC12A7, SLC2A14, SLC2A3, SLC37A1, SMAGP, SNX29, SNX29P2, SOX4, SPART, SPSB1, SSH2, ST3GAL1, SYBU, TANC2, TBXAS1, TENT5C, TEX264, TLE4, TMED5, TMED9, TMEM200A, TNIK, TOB2, TOR4A,
TOX, TP53INP1, TPST2, TPTEP2-CSNK1E, TRIB2, TSC22D3, TSHZ2, TSPAN13, TSPYL5, TUBB3, TXNIP, UBE2QL1, UCHL1, VCAN, VPREB3, ZDHHC14, ZKSCAN8, ZNRF1

Study: PMC9566906
